Organism: Homo sapiens
Source: ChEA3 tissue library, circulatory
Content: genes co-expressed with the factor in samples of this tissue

Co-expressed genes (300):
NEU4, ASZ1, CALM1P1, RP11-377K22.2, MIA, UGT2B4, AC098614.1, CTD-2218G20.1, RPL23AP69, LINC03040, RPL23AP89, PIK3R6, FASLG, AL049758.2, ZNF157, RPL11P5, RP11-10F11.4, FAUP2, RPL17P2, RP11-67P15.1, RP5-1052M9.1, AC098831.4, RP5-1106E3.1, AC093142.2, RP11-346C16.4,
RPS7P6, WNT10A, AL355480.4, RPS20P21, AC093826.1, RP3-507I15.1, RP1-249H1.3, RP11-388B24.4, BIK, RPL34P18, PBX4, RP11-553E24.1, RPS20P1, WFDC8, MORF4L1P5, RP11-269C4.1, RUNX3, RPL23AP38, SUN3, P2RY10, RP11-302F12.4, RP11-325O24.5, AC073610.5, FAM178B, EXD1,
PAEP, GZMK, RPS27P25, RPL34P6, RP11-402P6.3, RP11-402P6.4, RP5-1174J21.1, RP11-416H1.1, CD247, BATF, SLC39A5, RP11-19G24.2, RP11-174N3.4, AP001052.1, RPL18AP15, CXCR6, NBPF2P, AL645728.1, ARL6IP1P2, HMGN2P10, AC079922.2, RPL34P1, ATP5MKP1, ELOCP29, RPL23AP19,
CTD-3193K9.1, EREG, CTC-340A15.1, RPL31P28, RPS27P22, RPS20P24, CIR1P1, RP1-273G13.2, TERB1, AL049794.1, CTD-2186M15.1, RPL37P25, RP11-339A11.1, RP11-389O22.4, IGHVII-44-3, SMIM35, H3P44, RPL34P34, AC090602.2, RP11-405L18.4, AC093106.6, RP4-654H19.2, RP5-882O7.1, RP11-216N21.2, RPL12P47,
AC079741.2, RP11-69L16.5, SRRM1P3, ATP1B4, RP3-476K8.4, RP11-193H5.8, RPL37P15, FANCD2OS, RP11-383G6.4, RP13-198D9.4, AC145141.1, RPS27P14, RPL31P50, RPL23AP73, AC002075.4, SNRPFP1, RP11-332E4.1, RP5-1099D15.1, RP11-156G14.6, CD2, ODCP, AC019129.1, SAP18P2, AC009362.2, BCL11B,
NDUFB9P2, RP11-20O24.1, RP11-218F4.2, AC009413.2, SH2D2A, AP000936.1, RP11-486A14.1, NBPF17P, AC007325.1, RP11-345J4.6, RP11-6C10.1, RPS15AP18, RP11-53I6.1, RP4-799P18.5, CALM1P2, CCDC28A-AS1, FAM133CP, RP11-25I15.1, RP11-347C18.1, RP11-445N18.3, RPL6P27, PTMAP8, CTB-2L9.1, RP5-875O13.6, RPL21P122,
IGHVII-23-1, ICOS, AC025750.5, TMPRSS3, EEF1DP6, RPS18P13, GZMA, AC004953.1, NCF1C, RP11-325E5.4, RP11-57C19.2, KRT8P30, RPL10P3, CTB-1048E9.7, ILDR1, RP5-837I24.5, CNBD2, RPS19P3, RP4-814D15.2, RPL30P11, RPL10P14, RP11-79E3.1, ELOBP2, RPS20P10, RPL34P31,
KRT42P, RP11-415I12.1, TMSB4XP2, RP11-543P15.1, SLC36A3, RP11-289K10.1, RP11-1079K10.1, AC007383.6, RP11-227H15.7, FRMD8P1, AC013404.1, RPL31P7, DBIP1, RP1-232L24.1, CREM, RPL17P11, RPL21P43, RP11-435F13.2, RPL23AP16, RP11-402L1.12, SNTN, RP11-351E7.2, DTHD1, RP3-423B22.5, RP11-302F12.1,
RP11-283C24.2, RPS20P2, RPL34P3, RP11-543B16.1, CTC-398G3.1, CTD-2061E19.1, EIF1P1, RPL30P5, FAUP1, RPL37AP8, RPS15AP17, CTB-47B8.1, ELOCP2, RPL37P1, RPL34P27, RPL23AP27, COX7A2P2, RPL32P28, RP11-390K5.1, TPSB2, RPS19P1, PA2G4P4, AP000354.2, RPL17P51, AC007347.1,
FBXW10, RPL31P35, RP11-416L21.1, RPS17P5, AOC1, RP11-14K2.1, RP11-366M4.1, RPL37P2, RP11-318C24.1, RP11-234N17.1, RPL24P8, AL132640.1, ZEB2P1, TTLL10, WASHC2EP, ELOCP33, RPSAP73, AC024082.4, CLEC5A, RP11-115A15.2, RP11-1042B17.2, EEF1A1P41, RPL17P22, CLPS, RPL3P13,
RPSAP21, RP3-370M22.8, OR4A14P, RPS17P2, RP11-1217F2.1, AC133965.1, PHOSPHO2, PIWIL1, RPL7P60, RP11-496H15.2, EIF4A1P13, RP11-190C22.1, RPS15AP11, CRLF2, FUT3, HDC, RP11-1042B17.1, TRAJ4, STMND1, TVP23BP1, RP11-55K22.2, CORO1A, CT55, RPS3AP42, CTD-3214H19.12,
RP11-507M3.1, RPL36AP55, RGPD1, ZAR1L, TMPRSS11CP, ITIH4, FCGR1CP, RP3-477M7.5, EFCAB14P1, CTD-2057J6.2, GS1-115M3.4, RPS5P2, CYCSP1, RPS29P12, GARIN4, RP11-102M11.1, MTCO2P33, LAIR2, RP11-483G21.3, RP11-790I12.6, C1DP4, RP11-589N15.1, DGKB, RP11-644F5.15, SETP7

Transcription factor: ZSCAN10 (zinc finger and SCAN domain containing 10)
